Organism: Homo sapiens
Source: miEAA, miRTarBase mature

microRNAs (11):
- hsa-miR-4490
- hsa-miR-4494
- hsa-miR-3155a
- hsa-miR-892c-5p
- hsa-miR-574-5p
- hsa-miR-6867-5p
- hsa-miR-3177-5p
- hsa-miR-499b-5p
- hsa-miR-3155b
- hsa-miR-484
- hsa-miR-1324

microRNA set: CNGA4
